# pericarditis

Organism: Homo sapiens
Source: Harmonizome dataset DISEASES Text-mining Gene-Disease Association Evidence Scores
Set type: disease
Association: gene-disease associations from automated text-mining of biomedical literature
Measurement: association by text-mining

A pericardium disease that is characterized by an inflammation of the pericardium and has_symptom chest pain. (Human Disease Ontology, DOID_1787)

Genes (124):
- PRG4 (proteoglycan 4)
- IL1RN (interleukin 1 receptor antagonist)
- CRP (C-reactive protein)
- ADA (adenosine deaminase)
- MEFV (MEFV innate immunity regulator, pyrin)
- TNNI3 (troponin I3, cardiac type)
- PIK3C2A (phosphatidylinositol-4-phosphate 3-kinase catalytic subunit type 2 alpha)
- TNFRSF1A (TNF receptor superfamily member 1A)
- NLRP11 (NLR family pyrin domain containing 11)
- NLRP9 (NLR family pyrin domain containing 9)
- ALB (albumin)
- CD79A (CD79a molecule)
- CACNA2D1 (calcium voltage-gated channel auxiliary subunit alpha2delta 1)
- PSORS1C1 (psoriasis susceptibility 1 candidate 1)
- LDHAL6B (lactate dehydrogenase A like 6B)
- TRIM21 (tripartite motif containing 21)
- TNFRSF1B (TNF receptor superfamily member 1B)
- SCN3B (sodium voltage-gated channel beta subunit 3)
- RIN3 (Ras and Rab interactor 3)
- SEPTIN4 (septin 4)
- LDHAL6A (lactate dehydrogenase A like 6A)
- SAR1B (secretion associated Ras related GTPase 1B)
- TNNT2 (troponin T2, cardiac type)
- CD4 (CD4 molecule)
- SSX2IP (SSX family member 2 interacting protein)
- TRAF3IP2 (TRAF3 interacting protein 2)
- CIRBP (cold inducible RNA binding protein)
- PRAMEF6 (PRAME family member 6)
- TARS2 (threonyl-tRNA synthetase 2, mitochondrial)
- NLRP2 (NLR family pyrin domain containing 2)
- RO60 (Ro60, Y RNA binding protein)
- LDHC (lactate dehydrogenase C)
- CACNB2 (calcium voltage-gated channel auxiliary subunit beta 2)
- LDHB (lactate dehydrogenase B)
- DR1 (down-regulator of transcription 1)
- RAPGEF3 (Rap guanine nucleotide exchange factor 3)
- RBX1 (ring-box 1)
- DPP6 (dipeptidyl peptidase like 6)
- HSPBP1 (HSPA (Hsp70) binding protein 1)
- SHOC2 (SHOC2 leucine rich repeat scaffold protein)
- GOT1 (glutamic-oxaloacetic transaminase 1)
- GABRD (gamma-aminobutyric acid type A receptor subunit delta)
- FTL (ferritin light chain)
- FTH1 (ferritin heavy chain 1)
- GOT2 (glutamic-oxaloacetic transaminase 2)
- SNRNP70 (small nuclear ribonucleoprotein U1 subunit 70)
- MINK1 (misshapen like kinase 1)
- TNF (tumor necrosis factor)
- HTR4 (5-hydroxytryptamine receptor 4)
- IL6 (interleukin 6)
- FIP1L1 (factor interacting with PAPOLA and CPSF1)
- PATE1 (prostate and testis expressed 1)
- RAET1E (retinoic acid early transcript 1E)
- NPPA (natriuretic peptide A)
- RAB3D (RAB3D, member RAS oncogene family)
- PLAT (plasminogen activator, tissue type)
- HSPG2 (heparan sulfate proteoglycan 2)
- BAGE2 (BAGE family member 2 (pseudogene))
- NOTCH1 (notch receptor 1)
- TMEM51 (transmembrane protein 51)
- MB (myoglobin)
- POMC (proopiomelanocortin)
- TBCE (tubulin folding cofactor E)
- SIGLEC10 (sialic acid binding Ig like lectin 10)
- LCK (LCK proto-oncogene, Src family tyrosine kinase)
- LDHA (lactate dehydrogenase A)
- PDZK1IP1 (PDZK1 interacting protein 1)
- IRAK4 (interleukin 1 receptor associated kinase 4)
- IGLV3-9 (immunoglobulin lambda variable 3-9)
- ITLN1 (intelectin 1)
- FBLL1 (fibrillarin like rRNA 2'-O-methyltransferase 1)
- NLRP3 (NLR family pyrin domain containing 3)
- HRH4 (histamine receptor H4)
- TRIM37 (tripartite motif containing 37)
- GPNMB (glycoprotein nmb)
- RGMA (repulsive guidance molecule BMP co-receptor a)
- IRGM (immunity related GTPase M)
- CSF2 (colony stimulating factor 2)
- MPO (myeloperoxidase)
- PTPN2 (protein tyrosine phosphatase non-receptor type 2)
- KCNJ8 (potassium inwardly rectifying channel subfamily J member 8)
- ERAP1 (endoplasmic reticulum aminopeptidase 1)
- PDSS1 (decaprenyl diphosphate synthase subunit 1)
- SCN5A (sodium voltage-gated channel alpha subunit 5)
- IL12RB1 (interleukin 12 receptor subunit beta 1)
- CACNA1C (calcium voltage-gated channel subunit alpha1 C)
- USF2 (upstream transcription factor 2, c-fos interacting)
- TARS1 (threonyl-tRNA synthetase 1)
- PTGER4 (prostaglandin E receptor 4)
- LYZ (lysozyme)
- KCNJ13 (potassium inwardly rectifying channel subfamily J member 13)
- ACE (angiotensin I converting enzyme)
- KIF1B (kinesin family member 1B)
- CP (ceruloplasmin)
- FPR1 (formyl peptide receptor 1)
- GREM2 (gremlin 2, DAN family BMP antagonist)
- POU5F1 (POU class 5 homeobox 1)
- CYP3A4 (cytochrome P450 family 3 subfamily A member 4)
- FICD (FIC domain protein adenylyltransferase)
- TNFRSF11A (TNF receptor superfamily member 11a)
- RPTOR (regulatory associated protein of MTOR complex 1)
- CSN1S1 (casein alpha s1)
- IRAK1 (interleukin 1 receptor associated kinase 1)
- TAS1R3 (taste 1 receptor member 3)
- F8 (coagulation factor VIII)
- SEBOX (SEBOX homeobox)
- ATG16L1 (autophagy related 16 like 1)
- CKB (creatine kinase B)
- A2M (alpha-2-macroglobulin)
- ALPG (alkaline phosphatase, germ cell)
- ALPP (alkaline phosphatase, placental)
- SMUG1 (single-strand-selective monofunctional uracil-DNA glycosylase 1)
- ALPL (alkaline phosphatase, biomineralization associated)
- ACTA1 (actin alpha 1, skeletal muscle)
- ABCC2 (ATP binding cassette subfamily C member 2)
- GOLPH3 (golgi phosphoprotein 3)
- PRAC1 (PRAC1 small nuclear protein)
- KLF4 (KLF transcription factor 4)
- PIDD1 (p53-induced death domain protein 1)
- DLL1 (delta like canonical Notch ligand 1)
- REN (renin)
- SERPINA1 (serpin family A member 1)
- RUNX2 (RUNX family transcription factor 2)
- BMP2 (bone morphogenetic protein 2)
